Transcription factor: EBF4 (EBF transcription factor 4)
Species: Homo sapiens
Database: ChEA3 tissue library, upper GI
Content: genes co-expressed with the factor in samples of this tissue

Co-expressed genes (300):
HACD1, OR13I1P, SFMBT2, RP11-511H9.3, RP4-581O6.1, RP4-791K14.2, MTND2P8, RP5-890O15.3, PHF21A, AC093106.4, AC010646.3, SLC10A7, DNAJB5, UBE2J2, RP1-199J3.5, CTD-2287O16.1, BMPER, AC093698.1, FOXD4L5, RP11-529A4.7, ESD, PDE1B, ZNF728, EIF4EBP1, PREB,
FUZ, MAPRE2, INIP, CLCF1, DDHD2, BRINP1, FAM197Y9, CBX1, GNE, RP11-554L12.2, AOX2P, FST, TMEM240, DIP2C, DTL, KLHL10, NF1P12, OR5C1, XXBAC-BPG181M17.5, AC009961.2, RP11-719K4.3, RPL14P5, PPIHP1, RP11-613E4.5, NUDT12,
MTCO1P14, RAB38, RP11-10L12.2, CTD-2647E9.1, RP11-447H19.3, GS1-44D20.1, RP11-568G11.4, PDSS1P1, FKBP4P1, RNASEH2A, SLC25A5P2, WDR41, H2BW2, GPRASP3, SNURF, RPL17P41, C4orf50, UPF3AP1, RPL36AP29, NMT2, PIP4P2, LIPN, RDH8, MAGEA2, CBX2,
SUB1P4, MSTO1, C17orf58, MTCYBP28, METTL6, ZNF135, BRD7P4, KRTAP1-5, ZNF560, SUCLG1, MYH13, MEA1, NEXN, YAE1, BRMS1L, ALG10B, XXBAC-B562F10.12, ZNF831, DYM, RARS2, PDZRN4, RNF150, CTD-3138B18.4, EPHA7, RDX,
TBX18, RP11-551L14.4, CEP164, LZTFL1, AC073052.1, AC104843.3, LRRCC1, CCBE1, RP11-302F12.1, RP11-1099M24.7, FGFBP3, RPS12P28, SHF, LDLRAD4, RP11-529H20.3, KIF3C, TSHZ3, LRRC28, SNX25P1, AC012454.4, TDRD10, RLIMP2, SCML2, DMBX1, TEX56P,
CRY1, FSCN3, EMILIN1, CCN2, DNAJC1, NR2F1, EMSY, CXCR1, ZNG1F, CALM2P2, GPR88, CYP2B6, AC005189.6, RP11-567M21.3, MUTYH, OR4N3P, KRT8P11, SNX6, RPUSD2, RASSF8, RP11-408P14.1, U40455.1, CXCL13, ANKS1A, RPL34P31,
SUPT20HL2, SAP30, CAMK1, STOM, SCNN1D, RP11-757C15.4, RP11-293G6__B.8, GS1-541M1.2, KERA, FRMD4A, RPS3AP33, RPL9P2, RPS4XP4, SNX31, PKNOX2, MVB12A, RP11-123M21.2, ZNF253, RAB8B, AC098614.1, AFG3L2P1, ZNRF2P1, RP11-385J1.3, CTD-2301A4.3, PCGF2,
HSD17B1, RP11-680G24.4, MTURN, CH17-270A2.2, RAC2, DKK2, DAB1, CADM4, BBS10, KLKP1, AC018463.4, AC062022.1, NCBP3, LURAP1, GPR156, GPX1P2, HSP90AB6P, ADAMTS20, SLC67A1-AS, PCDHA7, RPL12P10, ATP6V1E1, CTC-425K20.1, CHCHD5, NT5DC2,
CST8, HOXB8, ZGRF1, CGGBP1, TMEM219, PAQR6, RPL7AP8, CHPF2, PP2D1, RPL21P39, RPL23AP12, FOXP2, KLHDC8A, NOL8, RSPO3, CBX3P1, APOL5, GSTA9P, RP11-680H20.1, RP11-341D18.6, SNX7, HMG20B, EEF1GP5, DDX24, AC136616.1,
RFPL2, BTBD8, RCAN2, CCDC50, C2CD4C, XXBAC-B476C20.10, JCAD, RBM33, LRP3, IL17B, PDE3A, ANKLE1, HNRNPCP8, RPL15, USP1, TCEAL6, NOS3, ZC3H12D, RPS2P45, ZEB2P1, TAF7, CENPL, EEF1A1P30, ENPP7P10, CHCHD2P6,
MAU2, RP11-309P22.1, HTR2A, CDC20P1, SPIRE1, ASB5, WWC2, CYP27C1, MTCO3P12, TRAPPC12, GRAP2, IRAG1, RP11-288K12.1, LL0XNC01-116E7.1, NEMP2, ABCB8, ZNF559-ZNF177, RP11-57G10.1, SEC24A, BOC, RASGEF1C, CHTF18, SRP72P2, COMMD10, SLC6A12,
NSA2, WNT11, ULK3, RP5-1198O20.5, PPP1R26P1, RPS16P8, SLC27A5, C10orf71, PLCB1, AC079250.1, GRB14, ZBTB9, QRFP, NRIP3, S1PR2, PRKACB, RP3-423B22.5, IL17RD, LRRC66, BMS1P15, CTC-454I21.3, RP11-480I12.2, ADGRL4, H2BC19P, TESK1
